PFOCR Pathways 2023
Organism: Homo sapiens
Source: Enrichr
Each entry lists genes read from a pathway figure of a published paper.

PRPS1, CRY2, FLNA, BMAL1, CLOCK (PMC6305585 F6)
IL33, MYD88, TRAF6, IRAK1, IRAK4, IL1RAP (PMC6306406 F1)
NNT, NMNAT2, NAMPT, NMNAT1, CD38, NMNAT3 (PMC6306679 F4)
ZEB1, APC, IRS1, PIK3CA, DNMT3A, PDCD4, SPRY2, EGFR (PMC6307166 F4)
TLR2, MYD88, IRAK2, TRAF6, LTA, IRAK4, TLR4 (PMC6307204 F5)
MYD88, SOCS1, TOLLIP, TRAF6, TAB2, TLR4 (PMC6307429 F3)
MOB1B, TAFAZZIN, MST1, PICK1, FN1, AJUBA, SAV1, MOB1A (PMC6309125 F2)
AGO4, AGO2, AGO3, DROSHA, AGO1, DGCR8 (PMC6311104 F2)
DMGDH, MTHFD2, SHMT2, SARDH, MTHFR, MTR, TYMS, DHFR (PMC6311524 F1)
SHARPIN, TRAF5, TRADD, FADD, TRAF2, RIPK1, RNF31 (PMC6311529 F7)
SMAD3, SMAD2, SMAD4, SMAD7, MTOR (PMC6314240 F2)
SLBP, NPAT, TBP, MYC, NASP (PMC6314538 F3)
ARG1, IL16, MRC1, CDH1, FAS, IFNG, MRC2 (PMC6314674 F1)
MPI, MAPT, RRAS, TUBA1A, ATR, PRKACA (PMC6315103 F1)
CYP27A1, CYP27B1, CYP24A1, CYP2R1, CYP7B1 (PMC6381934 F1)
EGF, MUC2, SP1, IL6, MARCKS, PLP2, EGFR (PMC7838037 F5)
LATS2, LATS1, EGF, MST1, NF2, CCN2, EGFR, CCN1 (PMC6315659 F2)
LATS2, LATS1, CDH2, STAT3, MST1, FOXO1 (PMC6315745 F1)
ABCG8, ABCA1, NPC1L1, ABCG5, LDLR, ACAT3, ACAT2 (PMC6317074 F1)
TCF7L2, CDH2, CDH1, MYC, GAS6, NKD2 (PMC4302648 F4)
GSK3B, APC, TEF, LRP6, LRP5 (PMC3372896 F1)
ERCC1, APC, ERCC2, CCNE1, CDC20 (PMC5652852 F1)
SHARPIN, OTULIN, TRADD, TNF, TRAF2, RIPK1 (PMC5395695 F1)
NRP1, SEMA3A, LIMK1, RAC1, FYN (PMC6319021 F5)
ACE2, TNF, VCAM1, TFPI, TLR4 (PMC6319582 F7)
TLR2, FGF18, SP1, NAMPT, SIK3, ADA, HIRA (PMC6319725 F8)
NPPC, EGF, NPR2, FSHR, EGFR, BMP15, GDF9 (PMC6320606 F3)
DES, CERS4, CERS5, CERS6, CERS1, CERS2, CERS3 (PMC6320700 F1)
UVRAG, ATG4C, ULK2, ULK1, SQSTM1, HIF1A, EGFR, ATG5 (PMC6320836 F6)
RYK, GSK3B, APC, LRP6, LRP5, ROR2, CDC42 (PMC6321180 F1)
LATS2, LATS1, TAFAZZIN, MST1, SAV1 (PMC6321280 F1)
SMAD3, SMAD2, SMAD4, STAT3, TGFBR1 (PMC6321423 F3)
MVK, IL1B, ALDH3A2, POR, NSDHL, NLRP3 (PMC6321433 F3)
ATG3, ATG101, ATG10, ATG7, DEPTOR, MTOR, ATG12 (PMC6321489 F3)
NTRK1, HP, SRF, BRAF, GRB2, ELK1 (PMC3357465 F1)
MVK, IDI1, PMVK, KLHL27, MVD (PMC6321707 F1)
WT1, FGF9, SRY, RSPO1, SOX9, AMH, SF1, WNT4 (PMC6832489 F2)
UNK, XBP1, TXNIP, NLRP3, BAX, BID (PMC5568783 F1)
GSK3B, APC, CAT, TEF, AXIN2, AXIN1 (PMC5797067 F1)
EGF, BAD, PTEN, PDK1, MTOR, EGFR, PDK2 (PMC6323245 F2)
